Organism: Gallus gallus
Source: miEAA, miRBase Cluster precursor

microRNAs (1):
- gga-mir-7470

microRNA set: AADN04001900.1 7872 21338
